Organism: Rattus norvegicus
Source: Gene Ontology annotations
Aspect: cellular component
Evidence codes: IBA biological aspect of ancestor; IEA electronic annotation; ISS sequence or structural similarity

Genes annotated directly (5):
- Psmb1 (proteasome 20S subunit beta 1): part of, ISS
- Psmb10 (proteasome 20S subunit beta 10): part of, IBA
- Psmb3 (proteasome 20S subunit beta 3): part of, IEA; ISS; IBA
- Psmb3l2 (proteasome 20S subunit beta 3 like 2): part of, IEA; IBA
- Psmb6l1 (proteasome 20S subunit beta 6 like 1): part of, IBA

Genes annotated directly: part of, ISS; IBA (7):
Psmb8 Psmb4 Psmb9 Psmb6 Psmb5 Psmb2 Psmb7

GO term: proteasome core complex, beta-subunit complex
The proteasome core subcomplex that constitutes the two inner rings of the proteasome core complex. An example of this component is found in Mus musculus.
Identifier: GO:0019774
Parent terms: is a protein-containing complex; part of intracellular anatomical structure; part of proteasome core complex
